GO term: actin filament bundle assembly
Species: Homo sapiens
Database: Gene Ontology annotations
Description: The assembly of actin filament bundles; actin filaments are on the same axis but may be oriented with the same or opposite polarities and may be packed with different levels of tightness.
Identifier: GO:0051017
Parent terms: is a cellular component assembly; is a actin filament bundle organization
Child terms with annotated genes: contractile actin filament bundle assembly (16); parallel actin filament bundle assembly (9); actin rod assembly (2)
Aspect: biological process
Evidence codes: IBA biological aspect of ancestor; IDA direct assay; IEA electronic annotation; IMP mutant phenotype; ISS sequence or structural similarity; NAS non-traceable author statement; TAS traceable author statement

Genes annotated directly (29):
- FAM107A (family with sequence similarity 107 member A): involved in, ISS; IBA; IEA
- RHOD (ras homolog family member D): involved in, IMP PMID:23087206
- NEDD9 (neural precursor cell expressed, developmentally down-regulated 9): involved in, NAS PMID:11827972
- SWAP70 (switching B cell complex subunit SWAP70): involved in, IEA
- SHROOM1 (shroom family member 1): involved in, IBA; IEA; ISS PMID:16684770
- BAIAP2 (BAR/IMD domain containing adaptor protein 2): involved in, ISS; IBA
- CORO1B (coronin 1B): involved in, IDA PMID:17456547
- ADD2 (adducin 2): involved in, IDA PMID:3693401
- ILK (integrin linked kinase): involved in, IDA PMID:30367047
- AIF1 (allograft inflammatory factor 1): involved in, IDA PMID:18699778; IBA
- PAWR (pro-apoptotic WT1 regulator): involved in, ISS
- MARCKS (myristoylated alanine rich protein kinase C substrate): involved in, IEA
- DMTN (dematin actin binding protein): involved in, IDA PMID:19241372; IDA PMID:23355471; TAS PMID:7615546
- LCP1 (lymphocyte cytosolic protein 1): acts upstream of or within, ISS | involved in, IMP PMID:16636079; IEA; IBA
- PARVA (parvin alpha): involved in, IDA PMID:30367047
- MYO1B (myosin IB): involved in, ISS
- LIMA1 (LIM domain and actin binding 1): involved in, IDA PMID:12566430; IDA PMID:33999101; IBA
- DPYSL3 (dihydropyrimidinase like 3): involved in, ISS; IEA
- ACTN1 (actinin alpha 1): involved in, IEA
- FSCN1 (fascin actin-bundling protein 1): involved in, IDA PMID:20393565; TAS PMID:8647875; IBA; IEA
- EZR (ezrin): involved in, IDA PMID:10793131
- FSCN2 (fascin actin-bundling protein 2, retinal): involved in, TAS PMID:10783262; IBA
- LIMS1 (LIM zinc finger domain containing 1): involved in, IDA PMID:30367047
- USH1C (USH1 protein network component harmonin): involved in, ISS
- PLS1 (plastin 1): involved in, IEA; IBA
- EPS8 (EGFR pathway substrate 8, signaling adaptor): involved in, ISS; IEA
- CNP (2',3'-cyclic nucleotide 3' phosphodiesterase): involved in, ISS (part of myelin maintenance); IEA
- ADD1 (adducin 1): involved in, IDA PMID:3693401
- PLS3 (plastin 3): involved in, IEA; IBA

Genes annotated directly: involved in, IBA (8):
- BAIAP2L1 (BAR/IMD domain containing adaptor protein 2 like 1)
- BAIAP2L2 (BAR/IMD domain containing adaptor protein 2 like 2)
- AIF1L (allograft inflammatory factor 1 like)
- MICAL1 (microtubule associated monooxygenase, calponin and LIM domain containing 1)
- CALD1 (caldesmon 1)
- FSCN3 (fascin actin-bundling protein 3)
- LIMD2 (LIM domain containing 2)
- ESPNL (espin like)

Shown not to apply (1):
- SHROOM2 (shroom family member 2): involved in, ISS PMID:16684770

Complexes and other annotated entities (1):
- ILK-PINCH-Parvin complex, LIMS1-PARVA variant: involved in, IDA PMID:30367047

Further genes annotated to more specific terms (24):
- SORBS1 (sorbin and SH3 domain containing 1)
- TNFAIP1 (TNF alpha induced protein 1)
- PHACTR1 (phosphatase and actin regulator 1)
- DNM2 (dynamin 2)
- FHDC1 (FH2 domain containing 1)
- CUL3 (cullin 3)
- SPIRE2 (spire type actin nucleation factor 2)
- RHOA (ras homolog family member A)
- WASL (WASP like actin nucleation promoting factor)
- ITGB5 (integrin subunit beta 5)
- ESPN (espin)
- HSP90B1 (heat shock protein 90 beta family member 1)
- PDXP (pyridoxal phosphatase)
- FAM171A1 (family with sequence similarity 171 member A1)
- ZYX (zyxin)
- LUZP1 (leucine zipper protein 1)
- ARRB1 (arrestin beta 1)
- MYL9 (myosin light chain 9)
- FMN2 (formin 2)
- KCTD13 (potassium channel tetramerization domain containing 13)
- PDLIM1 (PDZ and LIM domain 1)
- FMN1 (formin 1)
- SRC (SRC proto-oncogene, non-receptor tyrosine kinase)
- SPIRE1 (spire type actin nucleation factor 1)
